Organism: Homo sapiens
Source: miEAA, GO Annotations indirect mature

microRNAs (136):
hsa-miR-363-5p, hsa-miR-520a-3p, hsa-miR-6134, hsa-miR-302a-3p, hsa-miR-4651, hsa-miR-526b-3p, hsa-miR-548f-5p, hsa-miR-512-3p, hsa-miR-3666, hsa-miR-656-3p, hsa-miR-519d-3p, hsa-miR-3714, hsa-miR-4652-5p, hsa-miR-431-5p, hsa-miR-4471, hsa-miR-129-5p, hsa-miR-6748-5p, hsa-miR-106a-5p, hsa-miR-6847-5p, hsa-miR-520c-3p, hsa-miR-8089, hsa-miR-1228-3p, hsa-miR-519b-3p, hsa-miR-17-5p, hsa-miR-19b-3p,
hsa-miR-3529-5p, hsa-miR-519c-3p, hsa-miR-330-5p, hsa-miR-605-3p, hsa-miR-4650-3p, hsa-miR-326, hsa-miR-4775, hsa-miR-1468-3p, hsa-miR-92a-2-5p, hsa-miR-6769a-5p, hsa-miR-301a-3p, hsa-miR-32-5p, hsa-miR-4524a-3p, hsa-miR-1246, hsa-miR-3924, hsa-miR-1277-5p, hsa-miR-20b-5p, hsa-miR-3912-5p, hsa-miR-3907, hsa-miR-491-5p, hsa-miR-7155-5p, hsa-miR-130a-3p, hsa-miR-4450, hsa-miR-130b-3p, hsa-miR-3144-5p,
hsa-miR-6769b-5p, hsa-miR-520e-3p, hsa-miR-454-3p, hsa-miR-370-3p, hsa-miR-4483, hsa-miR-8059, hsa-miR-106b-5p, hsa-miR-4668-3p, hsa-miR-373-3p, hsa-miR-6773-3p, hsa-miR-92a-3p, hsa-miR-339-5p, hsa-miR-520d-3p, hsa-miR-3134, hsa-miR-379-5p, hsa-miR-3132, hsa-miR-6801-3p, hsa-miR-338-3p, hsa-miR-4700-5p, hsa-miR-1197, hsa-miR-637, hsa-miR-20a-5p, hsa-miR-6876-3p, hsa-miR-124-3p, hsa-miR-92b-3p,
hsa-miR-605-5p, hsa-miR-5691, hsa-miR-541-3p, hsa-let-7b-5p, hsa-miR-335-3p, hsa-miR-6745, hsa-miR-1293, hsa-miR-3672, hsa-miR-1229-5p, hsa-miR-590-3p, hsa-miR-3185, hsa-miR-548aw, hsa-miR-93-5p, hsa-miR-6805-3p, hsa-miR-548x-5p, hsa-miR-4451, hsa-miR-302e, hsa-miR-4257, hsa-miR-6857-5p, hsa-miR-6864-3p, hsa-miR-519a-3p, hsa-miR-4517, hsa-miR-302c-3p, hsa-miR-302d-3p, hsa-miR-624-3p,
hsa-miR-548aj-5p, hsa-miR-6810-3p, hsa-miR-4667-5p, hsa-miR-372-3p, hsa-miR-520b-3p, hsa-miR-19a-3p, hsa-miR-654-5p, hsa-miR-3191-3p, hsa-miR-4803, hsa-miR-190a-3p, hsa-miR-3194-3p, hsa-miR-8065, hsa-miR-21-5p, hsa-miR-6893-3p, hsa-miR-6757-3p, hsa-miR-608, hsa-miR-626, hsa-miR-6752-5p, hsa-miR-197-5p, hsa-miR-331-3p, hsa-miR-301b-3p, hsa-miR-6766-5p, hsa-miR-302b-3p, hsa-miR-6748-3p, hsa-miR-8055,
hsa-miR-6756-5p, hsa-miR-4295, hsa-miR-5011-5p, hsa-miR-6732-5p, hsa-miR-18a-3p, hsa-miR-192-5p, hsa-miR-6842-5p, hsa-miR-548c-3p, hsa-miR-548g-5p, hsa-miR-7110-5p, hsa-miR-6810-5p

microRNA set: cerebellar mossy fiber (GO:0044300)
